medium-chain fatty acid metabolic process (GO:0051791)
Caenorhabditis elegans, WormEnrichr library Coexpression Predicted GO Biological Process 2018

Set type: genes predicted for the term from their co-expression with genes already linked to it

Genes (199):
fat-6, apy-1, nuo-5, gcy-12, elo-3, ttbk-8.1, cogc-4, tmem-135, aagr-1, cpt-5, gpdh-2, phy-2, act-5, glo-4, abt-4, C27D8.1, pbo-4, slc-36.2, prdh-1, Y47G6A.5, zip-3, ech-1.2, pcp-4, gsp-3, tnt-2,
cpr-5, nep-2, copg-1, aldo-1, R11F4.1, gcp-2.1, C26B9.5, nas-37, mlc-1, elo-2, sgk-1, acox-1.6, kynu-1, acaa-2, spl-3, klf-1, adt-2, got-1.2, strt-10, mrp-3, F09E5.3, men-1, W02B12.12, slc-17.5, cpt-4,
gly-5, pod-2, mdh-1, unc-27, ech-5, kat-1, maoc-1, copa-1, hyl-2, T04B8.5, asb-2, sec-23, R07E3.1, T05F1.8, nduf-9, gob-1, asp-2, ctl-1, vha-16, mans-2, ltah-1.2, spl-1, let-754, asp-1, dif-1,
gta-1, nhr-80, aat-4, K05B2.4, K02F3.2, acl-7, R08F11.1, C27A7.5, haao-1, cyp-33C9, ant-1.3, Y87G2A.2, bckd-1B, cept-1, tdo-2, pgp-3, acs-1, B0395.3, ctsa-1.1, haf-9, Y92H12A.2, eelo-2, prx-11, acox-1.1, C14H10.3,
AC3.5, bas-1, smp-2, zipt-2.1, F56F10.1, R102.4, bcat-1, gba-1, ttbk-8.2, nspg-6, gpd-2, kcc-1, C37C3.2, asg-2, B0303.11, ZK550.6, gly-4, ile-2, vab-19, aat-6, C31H5.6, C45E5.1, etfa-1, amt-4, ctsa-3.1,
Y41D4A.4, pmt-2, cpt-2, fat-5, tag-123, gpd-3, haf-4, Y32F6A.4, ldp-1, pcp-1, csq-1, cpna-1, lon-1, rpl-3, vglu-2, mxl-3, acox-3, K07E3.4, F32H5.1, dnj-7, nuo-1, F35C8.5, bre-1, pcp-3, nhx-8,
srdh-1, dhcr-24, sptl-1, fshr-1, tag-191, K12H4.7, Y7A5A.1, gstk-1, W03D8.8, oatr-1, dhs-28, lipl-5, elo-1, glna-1, vha-20, hacl-1, vha-6, gas-1, C01B10.3, slc-17.6, tpi-1, alp-1, acox-1.4, daf-22, pcp-2,
asp-5, ant-1.4, inx-16, sdha-1, Y32F6B.1, dpy-18, cnnm-2, dpyd-1, ech-4, catp-7, T16G12.1, C18B2.5, lonp-2, aman-3, hpd-1, eef-1A.2, rack-1, cpz-2, copb-1, ctl-2, C38H2.2, prx-13, Y38F2AR.12, ech-7
